Organism: Canis lupus familiaris
Source: Gene Ontology annotations
Aspect: molecular function
Evidence codes: IEA electronic annotation

Genes annotated directly (2):
- CARD8: enables, IEA
- TRIM16 (tripartite motif containing 16): enables, IEA

GO term: NACHT domain binding
Binding to a NACHT (NAIP, CIITA, HET-E and TP1) domain. The NACHT domain consists of seven distinct conserved motifs, including an ATP/GTPase specific P-loop, a Mg2+-binding site and five more specific motifs.
Identifier: GO:0032089
Parent terms: is a protein domain specific binding
